Relations of Saccharomyces cerevisiae ALG8 in curated interaction databases, through Pathway Commons

ALG8 interacts with CPT1 (BioGRID) [PMID 16093310].